heme transport
Caenorhabditis elegans, Gene Ontology annotations

The directed movement of heme, any compound of iron complexed in a porphyrin (tetrapyrrole) ring, into, out of or within a cell, or between cells, by means of some agent such as a transporter or pore.

Identifier: GO:0015886
Synonyms: haem transport
Parent terms: is a nitrogen compound transport; is a iron coordination entity transport
Child terms with annotated genes: heme transmembrane transport (1); heme export (1)
Aspect: biological process
Evidence codes: IBA biological aspect of ancestor; IDA direct assay; IEA electronic annotation; IMP mutant phenotype

Genes annotated directly (6):
- hmt-1 (Heavy metal tolerance factor 1): involved in, IBA
- hrg-1 (Heme transporter hrg-1): involved in, IDA PMID:18418376; IEA; IBA
- hrg-3 (Heme Responsive Gene): involved in, IMP PMID:21620137
- hrg-4 (Heme transporter hrg-4): involved in, IDA PMID:18418376; IEA; IBA
- hrg-5 (Heme transporter hrg-5): involved in, IEA; IBA
- hrg-6 (Heme transporter hrg-6): involved in, IEA; IBA

Further genes annotated to more specific terms (1):
- C09D4.1 (putative MFS-type transporter C09D4.1)
